calcium ion transmembrane import into cytosol
Xenopus laevis, Gene Ontology annotations

A process in which a calcium ion is transported from one side of a membrane to the other into the cytosol by means of some agent such as a transporter or pore.

Identifier: GO:0097553
Parent terms: is a calcium ion transmembrane transport
Child terms with annotated genes: release of sequestered calcium ion into cytosol (5)
Aspect: biological process
Evidence codes: IEA electronic annotation; ISS sequence or structural similarity

Genes annotated directly (3):
- grin2a.L (glutamate receptor, ionotropic, N-methyl D-aspartate 2A L homeolog): acts upstream of or within, ISS
- cacna1s.S (calcium channel, voltage-dependent, L type, alpha 1S subunit S homeolog): acts upstream of or within, IEA
- cacna1c.S (calcium channel, voltage-dependent, L type, alpha 1C subunit S homeolog): acts upstream of or within, IEA

Further genes annotated to more specific terms (5):
- fkbp1a.L (FKBP prolyl isomerase 1A L homeolog)
- itpr1.L (inositol 1,4,5-trisphosphate receptor type 1 L homeolog)
- itpr1.S (inositol 1,4,5-trisphosphate receptor type 1 S homeolog)
- letm1.L (leucine zipper-EF-hand containing transmembrane protein 1 L homeolog)
- letm1.S (leucine zipper-EF-hand containing transmembrane protein 1 S homeolog)
